# TRAIL

Organism: Homo sapiens
Source: Institute of Bioinformatics, Enrichment Map gene sets

Genes (42):
- AIFM1 (apoptosis inducing factor mitochondria associated 1)
- APAF1 (apoptotic peptidase activating factor 1)
- ATM (ATM serine/threonine kinase)
- BAK1 (BCL2 antagonist/killer 1)
- BAX (BCL2 associated X, apoptosis regulator)
- BCL10 (BCL10 immune signaling adaptor)
- BEX3 (brain expressed X-linked 3)
- CASP10 (caspase 10)
- CASP2 (caspase 2)
- CASP3 (caspase 3)
- CASP8 (caspase 8)
- CBL (Cbl proto-oncogene)
- CHEK2 (checkpoint kinase 2)
- CREB1 (cAMP responsive element binding protein 1)
- CSNK2A1 (casein kinase 2 alpha 1)
- CYCS (cytochrome c, somatic)
- DAP3 (death associated protein 3)
- DIABLO (diablo IAP-binding mitochondrial protein)
- FADD (Fas associated via death domain)
- H2AX (H2A.X variant histone)
- IKBKG (inhibitor of nuclear factor kappa B kinase regulatory subunit gamma)
- MAP3K7 (mitogen-activated protein kinase kinase kinase 7)
- MAPK1 (mitogen-activated protein kinase 1)
- MAPK14 (mitogen-activated protein kinase 14)
- MAPK3 (mitogen-activated protein kinase 3)
- MCL1 (MCL1 apoptosis regulator, BCL2 family member)
- NFKB1 (nuclear factor kappa B subunit 1)
- NFKBIA (NFKB inhibitor alpha)
- PARP1 (poly(ADP-ribose) polymerase 1)
- PRKAA1 (protein kinase AMP-activated catalytic subunit alpha 1)
- PRKDC (protein kinase, DNA-activated, catalytic subunit)
- RELA (RELA proto-oncogene, NF-kB subunit)
- RIPK1 (receptor interacting serine/threonine kinase 1)
- SRC (SRC proto-oncogene, non-receptor tyrosine kinase)
- TNFRSF10A (TNF receptor superfamily member 10a)
- TNFRSF10B (TNF receptor superfamily member 10b)
- TNFRSF10C (TNF receptor superfamily member 10c)
- TNFRSF10D (TNF receptor superfamily member 10d)
- TNFRSF11B (TNF receptor superfamily member 11b)
- TNFSF10 (TNF superfamily member 10)
- TRADD (TNFRSF1A associated via death domain)
- TRAF2 (TNF receptor associated factor 2)
